Exogenous Hyperinsulinism
Homo sapiens, Harmonizome dataset DisGeNET Gene-Disease Associations

Link: https://www.disgenet.org/browser/0/1/0/C1257964
Set type: disease
Association: gene-disease associations curated from genetic association studies
Measurement: genetic association by data aggregation from genome-wide association and other genetic association studies

Genes (26):
- TSC22D3 (TSC22 domain family member 3)
- FCGR3B (Fc gamma receptor IIIb)
- LEP (leptin)
- PTPN1 (protein tyrosine phosphatase non-receptor type 1)
- NOS3 (nitric oxide synthase 3)
- INS (insulin)
- FANCC (FA complementation group C)
- CD163 (CD163 molecule)
- INSR (insulin receptor)
- GCG (glucagon)
- MRC1 (mannose receptor C-type 1)
- HMOX1 (heme oxygenase 1)
- CD68 (CD68 molecule)
- LEPR (leptin receptor)
- NEIL1 (nei like DNA glycosylase 1)
- GPX1 (glutathione peroxidase 1)
- GLUD1 (glutamate dehydrogenase 1)
- COL3A1 (collagen type III alpha 1 chain)
- MC4R (melanocortin 4 receptor)
- FANCA (FA complementation group A)
- CD40 (CD40 molecule)
- FBN1 (fibrillin 1)
- TNF (tumor necrosis factor)
- ITGAM (integrin subunit alpha M)
- IRS1 (insulin receptor substrate 1)
- CCL2 (C-C motif chemokine ligand 2)
